Organism: Homo sapiens
Source: Harmonizome dataset Pathway Commons Protein-Protein Interactions
Set type: interacting protein
Association: protein-protein associations from low-throughput or high-throughput protein-protein interaction data
Measurement: association by data aggregation

Genes (954):
AARS1, AARS2, AASS, ABCB7, ABCD1, ACAD9, ACADM, ACADVL, ACLY, ACOT8, ACOT9, ACOX1, ACTA2, ACTB, ACTBL2, ACTG1, ACTG2, ACTN1, ACTN2, ACTN3, ACTN4, ADK, AFG3L2, AGK, AGL,
AGO1, AGO2, AGPAT5, AHCY, AHNAK, AIFM1, AIMP1, ALAD, ALB, ALDH18A1, ALDH1A1, ALDH1B1, ALDH1L2, ALDH3A2, ALDH7A1, ALDH9A1, ALDOC, ALYREF, AMPD1, ANK2, ANXA1, ANXA2, ANXA4, ANXA7, AP1B1,
AP2B1, AP2M1, AP3B1, APEH, APOBEC3B, APP, ARF1, ARHGAP4, ARHGEF2, ARHGEF7, ATAD1, ATAD3A, ATAD3B, ATAD3C, ATG3, ATG4B, ATG7, ATL3, ATP1A1, ATP1A2, ATP1A3, ATP1A4, ATP2A1, ATP2A2, ATP2A3,
ATP2B1, ATP2B2, ATP2B3, ATP2B4, ATP4A, ATP5F1A, ATP5F1B, ATP5F1C, ATP5MG, ATP5PB, ATP5PD, ATP5PO, ATP6V1A, ATP6V1B2, ATP6V1H, ATXN10, BABAM2, BAG6, BCKDHA, BRIX1, BUB3, BZW2, C18orf32, C1QBP, CAD,
CALML5, CALR, CAMK2D, CAND1, CANX, CAP1, CAPN2, CAPZA1, CAPZB, CARD9, CARM1, CARS1, CAT, CBR1, CBR3, CCT2, CCT3, CCT4, CCT5, CCT6A, CCT7, CCT8, CDC37, CDC5L, CDK4,
CFL1, CHCHD1, CHI3L1, CIRBP, CKAP4, CLGN, CLIC1, CLPX, CLTC, CLTCL1, CNOT10, CNOT11, CNOT3, COLGALT1, COPA, COPB1, COPB2, COPE, COPG1, COPG2, COQ8A, CORO7, COX4I1, COXFA4, CPSF6,
CPT1A, CPT2, CRKL, CRMP1, CSDE1, CSE1L, CSTB, CSTF3, CTPS1, CTPS2, CTSA, CTSD, CUL3, CUL4A, CUL4B, CYFIP1, CYFIP2, CYP2C8, CYP4Z2P, CYRIA, CYRIB, DAP3, DARS1, DAZAP1, DBT,
DCD, DCTN2, DDB1, DDOST, DDX1, DDX17, DDX21, DDX28, DDX3X, DDX5, DENND10, DENND10P1, DGAT2L7P, DHCR24, DHCR7, DHX15, DHX30, DHX9, DLAT, DLD, DLST, DNAJA1, DNAJA2, DNAJA3, DNAJB1,
DNAJC10, DNAJC9, DNM1, DNM1L, DNM2, DNM3, DOCK8, DOK1, DPYSL2, DSC2, DSG1, DSP, DUT, DYNC1I2, DYNC1LI2, ECH1, ECI1, EEF1A1, EEF1A2, EEF1B2, EEF1D, EEF1G, EEF2, EFTUD2, EIF3A,
EIF3B, EIF3D, EIF3F, EIF3H, EIF4A1, EIF4A2, EIF4G1, EIF4G3, EIF5A, EIF5A2, EIF6, ELAVL1, ELMO2, ENO1, ENO2, EPDR1, EPPK1, ERAL1, ERG28, ERGIC3, ERLIN1, ERLIN2, ESYT1, ESYT2, ETFA,
ETFB, EWSR1, EXOC5, EXOSC9, EZR, F7, FAF2, FAM91A1, FAR1, FARS2, FASN, FASTKD1, FASTKD2, FDFT1, FDXR, FHIT, FKBP4, FKBP8, FLAD1, FLCN, FLG2, FLNA, FLNB, FNIP1, FTSJ3,
FUS, G3BP1, GABARAP, GABARAPL1, GABARAPL2, GADD45GIP1, GALK1, GANAB, GAPDH, GARS1, GART, GFAP, GFPT1, GFPT2, GLDC, GLUD1, GMPS, GNA12, GNA13, GNAI2, GNAI3, GNAL, GNAO1, GNAS, GNAT3,
GPC6, GRK2, GRK3, GRPEL1, GRSF1, GRWD1, GSN, GSTO1, GSTP1, GTF2I, GTPBP10, GYG1, GYS1, H1-10, H1-2, H2AC4, H2BC13, H2BC21, H4C6, HACD3, HADH, HADHA, HADHB, HARS1, HARS2,
HAT1, HDHD5, HEATR3, HK1, HNF4A, HNRNPA1, HNRNPA2B1, HNRNPA3, HNRNPAB, HNRNPC, HNRNPD, HNRNPDL, HNRNPF, HNRNPH1, HNRNPH2, HNRNPH3, HNRNPK, HNRNPL, HNRNPM, HNRNPR, HNRNPU, HNRNPUL1, HPRT1, HSD17B10, HSD17B4,
HSP90AA1, HSP90AA2P, HSP90AA4P, HSP90AB1, HSP90AB2P, HSP90AB4P, HSP90B1, HSPA1B, HSPA1L, HSPA4, HSPA5, HSPA6, HSPA7, HSPA8, HSPA9, HSPB1, HSPD1, HSPE1, HSPH1, IARS1, IDH1, IDH2, IGF2BP1, IGF2BP2, IGF2BP3,
IGHG2, IGHM, IGKV1-5, IGSF21, IKBIP, IKBKB, IKBKG, ILF2, ILF3, ILKAP, IMMT, IMPDH2, IPO5, IPO7, IPO8, IPO9, ISCA1, ITGB2, ITGB3BP, JUP, KARS1, KBTBD6, KCTD12, KEAP1, KHSRP,
KIF5A, KIF5B, KIF5C, KLC1, KPNB1, KRT1, KRT10, KRT13, KRT14, KRT16, KRT17, KRT2, KRT24, KRT3, KRT4, KRT5, KRT6A, KRT6B, KRT6C, KRT75, KRT76, KRT77, KRT82, KRT9, KTN1,
KYAT3, LANCL1, LARS1, LCP1, LDHA, LETM1, LETM2, LGALS3BP, LGALS7B, LGMN, LMAN2, LMNA, LONP1, LPCAT1, LPCAT2, LRPPRC, LRRC8C, LSM2, LTA4H, LYAR, M6PR, MALSU1, MAPK1, MARS1, MATR3,
MCAT, MCCC2, MCM2, MCM3, MCM4, MCM5, MCM6, MCU, MDH2, ME2, METTL17, MIF, MMAB, MMUT, MOGS, MOV10, MRM1, MRM3, MRPL1, MRPL10, MRPL11, MRPL12, MRPL13, MRPL14, MRPL15,
MRPL16, MRPL17, MRPL18, MRPL19, MRPL2, MRPL20, MRPL21, MRPL22, MRPL24, MRPL27, MRPL28, MRPL3, MRPL32, MRPL37, MRPL39, MRPL4, MRPL40, MRPL41, MRPL43, MRPL44, MRPL46, MRPL47, MRPL48, MRPL49, MRPL50,
MRPL51, MRPL54, MRPL55, MRPL58, MRPL9, MRPS10, MRPS11, MRPS14, MRPS15, MRPS16, MRPS17, MRPS18A, MRPS18B, MRPS2, MRPS21, MRPS22, MRPS23, MRPS24, MRPS25, MRPS26, MRPS27, MRPS28, MRPS30, MRPS31, MRPS34,
MRPS35, MRPS5, MRPS6, MRPS7, MRPS9, MRRF, MSH2, MTA2, MTG1, MTHFD1, MTIF2, MTPAP, MTRES1, MYBBP1A, MYH9, MYL6, MYO1E, MYO1F, NACA, NAP1L1, NBR1, NCAPG, NCKAP1L, NCOA7, NCSTN,
NDUFA13, NDUFA9, NDUFAF3, NDUFS1, NDUFS2, NDUFS3, NDUFS8, NDUFV1, NEDD4, NEK9, NGRN, NIBAN1, NIF3L1, NIPSNAP1, NIPSNAP2, NME1, NME4, NOA1, NOMO1, NONO, NPM1, NRDC, NSF, NSMAF, NSUN4,
NUCLEOLIN, NUDT1, NUDT21, NUP210, NUP214, NUP88, NXF1, OAT, OGDH, OGDHL, OLA1, OPLAH, OTULINL, OXA1L, PA2G4, PABPC1, PABPC3, PABPC4, PABPN1, PAICS, PARS2, PCBD1, PCBP1, PCBP2, PCCB,
PDCD6IP, PDHA1, PDHB, PDIA3, PDIA6, PDK3, PFKL, PFKP, PFN1, PFN2, PGAM2, PGAM5, PGK1, PGM1, PHB1, PHB2, PHGDH, PIP, PKM, PKP1, PLAA, PLEC, PLIN3, PLOD1, PLOD3,
PLS1, PLS3, PMPCA, PMPCB, PNPT1, POF1B, POLD1, POLDIP2, POLR2A, POLRMT, PPA2, PPIA, PPP1CA, PPP1CB, PPP1CC, PPP2CA, PPP2CB, PPP2R1A, PPP2R2A, PPP2R2B, PPT1, PRDX1, PRDX2, PRDX3, PRDX4,
PRDX5, PRDX6, PRKACA, PRKACB, PRKAG1, PRKCD, PRKCI, PRKDC, PRMT1, PRMT5, PRORP, PRPF19, PRPF38B, PRPF39, PRPH, PRR4, PRRC2C, PSMA6, PSMB1, PSMB2, PSMB5, PSMC3, PSMC4, PSMC5, PSMC6,
PSMD1, PSMD11, PSMD12, PSMD13, PSMD14, PSMD2, PSMD3, PSMD6, PSMD7, PTBP1, PTCD1, PTCD3, PTK2B, PUS1, PUSL1, PWP1, PYCR2, QARS, QPCT, RAB15, RAB1A, RAB33B, RAB39A, RAB7A, RANBP6,
RARS1, RARS2, RBBP4, RBBP6, RBFA, RBM14, RBM34, RBM39, RBMXL2, RCBTB1, RCC1L, RCC2, RCN2, RDX, RNH1, RNPEP, RO60, RPL10A, RPL10L, RPL11, RPL12, RPL13, RPL13A, RPL14, RPL15,
RPL18, RPL19, RPL21, RPL22, RPL23A, RPL24, RPL27, RPL3, RPL30, RPL31, RPL36, RPL4, RPL5, RPL6, RPL7A, RPL8, RPLP0, RPLP1, RPLP2, RPN1, RPS10, RPS13, RPS14, RPS16, RPS17,
RPS18, RPS19, RPS2, RPS20, RPS23, RPS24, RPS3, RPS4X, RPS5, RPS6, RPS6KA1, RPS6KA2, RPS6KA3, RPS7, RPS8, RPS9, RPTN, RPUSD3, RPUSD4, RRM1, RSL1D1, RTCB, RUVBL2, S100A11, S100A16,
S100A8, S100A9, SAMHD1, SARS1, SARS2, SART3, SCAMP3, SCCPDH, SCFD2, SCYL1, SDHA, SDHB, SEC23A, SEC23B, SEC24A, SEC24B, SEC24C, SEC63, SERBP1, SERPINB13, SERPINB2, SERPINB3, SERPINB4, SERPINB8, SERPINH1,
SF3A1, SF3B3, SFN, SFPQ, SFXN1, SFXN3, SH3BP1, SHMT2, SIRT3, SLC1A5, SLC25A1, SLC25A10, SLC25A11, SLC25A12, SLC25A13, SLC25A18, SLC25A24, SLC25A3, SLC25A4, SLC25A5, SLC25A6, SLC35F6, SLC3A2, SLC7A5, SLIRP,
SMARCB1, SND1, SNRNP200, SNRNP70, SNRPB, SNRPC, SNRPD1, SNRPD2, SNRPD3, SNRPE, SNRPG, SPTAN1, SPTBN1, SQOR, SQSTM1, SRP14, SRPRA, SRRT, SRSF1, SRSF3, SRSF5, SRSF7, SSB, SSBP1, SSR4,
STAT3, STBD1, STOML2, STXBP2, SUCLA2, SUN2, SUPT16H, SUPV3L1, SURF4, SYNCRIP, TAF15, TAGLN2, TARS1, TARS2, TBC1D2B, TCP1, TECR, TEFM, TENM3, TEX10, TF, TFAM, TFB1M, TFG, TGM1,
THNSL1, TIA1, TIAL1, TIMM21, TIMM50, TMED10, TMEM160, TMLHE, TMPO, TNPO1, TNPO2, TNRC6B, TOP1, TPP1, TRA2A, TRAP1, TRIM21, TRIM28, TRIP13, TRMT10C, TRUB2, TUBA1C, TUBA4A, TUBAL3, TUBB,
TUBB1, TUBB3, TUBB4A, TUBB4B, TUBB8, TUFM, TWNK, TXN, U2AF2, U2SURP, UBA1, UBA5, UBA52, UBA7, UBC, UBE3C, UFC1, UFM1, UNC119, UQCRC1, UQCRC2, UQCRFS1, USP15, VARS1, VARS2,
VCP, VDAC1, VDAC2, VDAC3, VIM, VPS35, VTN, WASHC5, WBP2, WDR11, WDR45B, WDR77, XPO1, XPO4, XPO7, XPOT, XRCC4, XRCC5, XRCC6, XRN2, YAE1, YARS2, YME1L1, YTHDC2, YWHAB,
YWHAE, YWHAZ, ZMPSTE24, ZWILCH

Set: ALDH2
aldehyde dehydrogenase 2 family (mitochondrial). This protein belongs to the aldehyde dehydrogenase family of proteins. Aldehyde dehydrogenase is the second enzyme of the major oxidative pathway of alcohol metabolism. Two major liver isoforms of aldehyde dehydrogenase, cytosolic and mitochondrial, can be distinguished by their electrophoretic mobilities, kinetic properties, and subcellular localizations. Most Caucasians have two major isozymes, while approximately 50% of Orientals have the cytosolic isozyme but not the mitochondrial isozyme. A remarkably higher frequency of acute alcohol intoxication among Orientals than among Caucasians could be related to the absence of a catalytically active form of the mitochondrial isozyme. The increased exposure to acetaldehyde in individuals with the catalytically inactive form may also confer greater susceptibility to many types of cancer. This gene encodes a mitochondrial isoform, which has a low Km for acetaldehydes, and is localized in mitochondrial matrix. Alternative splicing results in multiple transcript variants encoding distinct isoforms.[provided by RefSeq, Mar 2011] (NCBI Entrez Gene Database, 217)
Link: http://www.ncbi.nlm.nih.gov/gene/217
